Transcription factor: IRX3 (iroquois homeobox 3)
Species: Homo sapiens
Database: ChEA3 tissue library, colon
Content: genes co-expressed with the factor in samples of this tissue

Co-expressed genes (300):
CELSR2 IRX5 SEPTIN3 BSN MEX3A SLIT1 RCOR2 CSPG5 RHBDL3 NKAIN1 ATP1A3 ADGRB2 GPC2 DISP3 APLP1 DPYSL4 CADM4 LLGL1 GNG3 PLPPR3 TUBB2B CAMKV FGFBP3 CRMP1 FNDC5
SPSB4 DPYSL5 SCRT1 HOXC10 WNT7B ADGRA1 NHLH1 PHF21B EFNB3 SCRT2 PAX6 MGAT5B KIF1A FAM181A SOX3 MSI1 CACNG7 SBK1 APC2 IGFBPL1 MAGEL2 CELF3 DLL3 ST8SIA2 ASPNAT
GPR173 IGDCC3 NEUROD4 RP11-216N14.5 DCX TMSB15A PCBP4 IRX1 ZNF48 ZBTB12 GDAP1L1 IGLON5 TUBA1A SEMA5B UNCX TRAPPC13P1 GDF3 NCAN TTYH1 LRRC4B MEGF10 NKAIN4 ANKRD13B TUBB GPR50
SLC32A1 ELAVL3 NSG2 LRRN1 BTBD17 TAGLN3 CRABP1 KIF5C SYT4 STMN4 TMEM151B VANGL2 CHRNA4 ENO2 TUBB3 FAM171A2 PAX3 NEUROG1 ROBO3 WNT7A FBLL1 HES5 PAX7 MAP6 KLHDC8A
CERS1 ZIC4 P2RX3 PJA1 POU3F3 INA C1QL4 LBX1 BRSK1 CNTN2 SOX1 PRR36 MYT1 NONO CCDC184 DCC ZIC3 TMEM196 ACTL6B CRYGC RAB6B SLC6A5 FABP7 FZD10 FAM131B
CRB2 ELFN1 SOX2 PTPRZ1 NT5DC2 KIF5A SALL2 FAM219A DNER NEUROG2 PDZD4 ARK2C GSX2 C6orf118 TKTL1 SMIM45 BRSK2 MAP2 SLC17A6 PLXNA1 PTF1A KIF3C ZMYM3 SYT2 MAGED4B
NYAP1 LHX5 LAMP5 PHC1P1 CDK5R1 CBX2 MLLT11 CCDC140 PCDH8 GAP43 BEX1 POU4F1 STMN2 POU3F2 PIANP CNTFR SDK2 CRYGFP ZIC1 PATZ1 RFX4 GNAZ HOXB1 SHISA7 RND2
GAPDH EEF1G CASTOR3P HS6ST1 GDI1 MSANTD3-TMEFF1 SPTBN2 TNPO2 NACAD CENPVL1 RP11-141O19.1 FIMP1 ARHGAP33 ASTN1 GAD2 CRYGEP KDM1A GRIA2 BOD1 AIF1L TMEM132A CAMK2N2 PPP1R17 DNMT3B CRYGD
TFAP2B TMEFF1 DRD2 CNIH2 CACHD1 FGD1 NLGN3 DPF1 SLITRK1 CELSR3 SLC7A3 OTP RP11-834C11.12 EEF2 GAREM2 NCAM1 NUDT10 TCF3 NES MEIS3 CDK16 CCDC160 PRDX2 DBX2 NUDT11
CAMSAP1 ZNF74 CASKIN1 RP11-546B8.6 CTNND2 ZDHHC22 PPFIA4 FAM241B NAT14 GOLGA2P7 CCNB1IP1 BCL7A HOXC4 OBSL1 STMN1 GDF11 ASIC1 DVL2 CACNG4 GAL3ST3 LINGO1 CARMIL3 GDF1 L1CAM RP11-5P18.10
MEX3B RPL10 HMGB3 SV2A RPL7A TUBB4A KCNC1 ACTG1 PAX2 STOX2 MAGEF1 MAPK8IP2 PSRC1 FGF11 AGBL5 SMARCA4 ELAVL4 SEPHS1 WASF3 SRRM3 CKAP5 EHMT2 SRRM4 MPP2 FAM222A
USP11 HOXC6 PFN2 MAPK8IP1 NAP1L1 MYL6B HNRNPA1 KIAA1549 NHLH2 B4GALNT4 PTK7 UBA1 RNF187 NEFL MSH2 XKR7 PARP1 SCML2 RGS8 HCN4 WIZ PHGDH PRDM12 MAGED4 LSM14B
